GO term: 2-deoxyribose 1-phosphate catabolic process
Species: Escherichia coli K-12
Database: Gene Ontology annotations
Description: The chemical reactions and pathways resulting in the breakdown of deoxyribose 1-phosphate, the phosphorylated sugar 1-phospho-2-deoxyribose.
Identifier: GO:0006018
Synonyms: 2-deoxyribose 1-phosphate breakdown; 2-deoxyribose 1-phosphate catabolism; 2-deoxyribose 1-phosphate degradation; deoxyribose 1-phosphate catabolic process
Parent terms: is a deoxyribose phosphate catabolic process
Aspect: biological process
Evidence codes: IEA electronic annotation

Genes annotated directly (2):
- deoB (phosphopentomutase): involved in, IEA
- deoC (deoxyribose-phosphate aldolase): involved in, IEA
